# Carcinoma, Giant Cell

Organism: Homo sapiens
Source: DisGeNET, all sources
Class: Neoplastic Process

Score below 0.1, mostly text-mined (21):
TTF1, ALK, CSF2, IL9, RPSA, MET, MYC, MAPK1, PSMD7, ROS1, TGFBR2, NKX2-1, TP63, ARHGEF2, NAPSA, RABEPK, LANCL1, EBNA1BP2, CD274, ARMH1, H3P28

UMLS: C0206703
